PMC2811231__F7
Homo sapiens, Harmonizome dataset PFOCR Pathway Figure Associations 2024

Gene program of neutrophil recruitment and tissue injury based on gene expression and in vitro data (Pathway Figure Optical Character Recognition, )

Study: PMC2811231
Link: https://pfocr.wikipathways.org/figures/PMC2811231__F7.html
Set type: pathway
Association: protein-pathway associations extracted from figures in published literature
Measurement: association by literature curation

Genes (22):
ALOX5 B4GALT1 CD44 CSF2 CYP19A1 FCAR FPR1 FUT7 ICAM1 IL1B IL1R1 IRAK1 LTB4R MYD88 NDST1 PLAUR PTGER3 PTGES PTGIR PTGS2 TLR2 TNFAIP6
